cell adhesion molecule binding
Saccharomyces cerevisiae S288C, Gene Ontology annotations

Binding to a cell adhesion molecule.

Identifier: GO:0050839
Synonyms: CAM binding
Parent terms: is a protein binding
Child terms with annotated genes: integrin binding (1)
Aspect: molecular function
Evidence codes: IDA direct assay; IEA electronic annotation; IMP mutant phenotype

Genes annotated directly (3):
- AGA2 (Aga2p): enables, IDA PMID:11292808; IDA PMID:7957044; IEA
- SAG1 (Sag1p): enables, IMP PMID:11369849; IMP PMID:2673555; IMP PMID:2677666
- AGA1 (Aga1p): enables, IMP PMID:2072914; IMP PMID:7957044

Complexes and other annotated entities (1):
- a-agglutinin: enables, IDA PMID:11278672

Further genes annotated to more specific terms (1):
- ZPS1 (Zps1p)
